Organism: Rattus norvegicus
Source: Reactome, Enrichment Map gene sets
Note: members projected from human orthologs

Genes (27):
Msmo1, Pmvk, Lss, Idi1, Srebf1, Idi2l3, Cyp51, Plpp6, Tm7sf2, Hmgcr, Ebp, Srebf2, Hmgcs1, Acat2, Hsd17b7, Fdps, Lbr, Nsdhl, Fdft1, Mvk, Sqle, Mvd, Dhcr24, Ggps1, Dhcr7,
Sc5d, Arv1

Pathway: Cholesterol biosynthesis
Identifier: R-RNO-191273.1
